hsa-miR-3622b-5p
Homo sapiens, ENCORI (starBase), predicted sites supported by Argonaute CLIP-seq

Targets (669):
ABCA1, ABCC3, ABL2, ABLIM1, ABRAXAS2, AC009779.3, AC093884.1, AC114490.1, ACBD5, ACER3, ACIN1, ACOX1, ACP2, ACTN4, ACTR8, ACVR1B, ADA2, ADCY6, ADGRL2, AGPAT5, AHNAK, AIRIM, AKAP13, AKT2, AL096711.2,
AL135905.2, AL358472.7, AL591806.2, ALDH3B2, ALDOC, AMOTL1, AMOTL2, ANGEL2, ANKRD12, ANKRD52, AP1S3, AP3S2, AP5B1, APC, APOD, APP, APPBP2, ARCN1, ARF3, ARHGAP11A, ARHGAP17, ARHGDIA, ARID5B, ARIH1, ARL10,
ARMCX5-GPRASP2, ARNT, ARPIN-AP3S2, ARPP19, ASPA, ATMIN, ATOX1, ATP1A2, ATP2A2, ATP5F1A, ATP5MK, ATP6V0A2, ATP6V0D1, ATXN2L, ATXN7L3, ATXN7L3B, BAG1, BARX2, BBX, BCKDK, BCL2L1, BCL9, BCL9L, BCORL1, BLOC1S6,
BMI1, BMPR2, BOLA2B, BORCS6, BPNT2, BSDC1, BTBD7, C11orf24, C1orf116, C1orf210, C1QTNF6, C4orf46, C5orf24, CA12, CADM3, CADM4, CALM1, CALM3, CAMK2A, CAPN7, CAPNS1, CAPRIN1, CBL, CBX5, CCDC6,
CCN1, CD164, CD46, CD55, CD69, CDC25A, CDIP1, CEBPG, CEBPZOS, CENPL, CEP104, CHCHD7, CHML, CHRM2, CHRNA2, CIZ1, CKAP5, CLCC1, CLINT1, CLOCK, CNIH4, COL12A1, COL5A1, COLGALT1, COPS7A,
CORO2A, COX15, COX18, COX4I1, CPSF7, CRAT, CREB3L2, CRTC3, CSRNP1, CTDSPL, CTSZ, CUX1, CWC22, CXCL12, CYLD, CYP26B1, DAAM2, DBF4B, DCAF11, DCAF15, DCUN1D1, DCXR, DDAH1, DDR2, DEGS1,
DENND4B, DENND4C, DHX33, DMXL1, DNAJB12, DNAJB5, DNASE1L1, DPH1, DPP8, DRAM1, DRG2, DTX3L, DVL3, E2F4, E2F6, EAF1, EDEM3, EFNA5, EGFR, EHD2, EIF2AK1, EIF3A, EIF5A2, ELAPOR2, ELAVL3,
ELMO1, ELMOD1, EMC1, ENC1, EPG5, ERBB2, ERF, ERG28, ERLIN2, ERMP1, EXOG, EXTL3, EZR, F11R, FAM110B, FAM168B, FAM20B, FAM234B, FASTKD3, FBXL2, FBXO9, FEM1A, FEM1B, FER, FGD1,
FGFR2, FOXK1, FOXRED2, FRMD8, FRRS1, FRYL, FSD1L, FZD4, G6PC3, GAS7, GCLC, GDE1, GDF11, GDPD5, GFOD1, GIGYF1, GJC1, GLO1, GMEB1, GNA12, GNA13, GPATCH2L, GPI, GPRASP3, GPRC5A,
GRAMD1B, GRIN2A, GSR, GTF3C1, HACD3, HAND1, HCN2, HEPACAM, HFE, HHIP, HMGA1, HMGA2, HNRNPA0, HPCAL1, HSPB8, HSPD1, HSPG2, HUWE1, HYCC2, IER5, IFNAR1, IGFBP5, IKBKB, IL6ST, INO80,
INO80E, IPO9, IQCJ-SCHIP1, IRAK1, IRF2BP2, IRF3, IRGQ, IST1, ITPRIP, JADE3, JPT2, KCNC4, KCTD13, KCTD20, KDM5C, KIAA0408, KIF22, KIF3A, KIF3B, KLF6, KLF7, KLHL31, KRT7, KRT80, L3MBTL2,
LARP1, LARP4B, LATS1, LCORL, LCP1, LDHA, LFNG, LIFR, LIG3, LIMCH1, LIMK1, LIN28B, LIN54, LLGL1, LMNB2, LMO4, LPP, LRIG1, LRP10, LRP6, LRPAP1, LRPPRC, LRRC8B, LY6K, LYPLA1,
LYRM7, LZTR1, MAP3K20, MAPK1, MARCKS, MARS1, MBOAT2, MCM4, MDH1, MDK, MDM2, MDM4, MED20, MESD, METTL2A, METTL2B, MIB1, MIGA1, MINK1, MPZL1, MRAS, MRI1, MSL1, MTCL2, MTHFD2,
MTHFD2L, MTHFR, MTR, MYO10, MYO1B, MYO5C, NAV3, NBEA, NBPF10, NBPF15, NCALD, NCAM2, NCOA3, NCOR1, NCOR2, NDUFS1, NECTIN1, NEDD4, NEK2, NEMP1, NF2, NHLRC2, NIBAN1, NLE1, NLGN2,
NOVA2, NPM1, NPTN, NR4A3, NRAS, NSRP1, NUAK1, NUDT3, NUP214, NUP42, NUP98, NXPE3, OGA, ONECUT3, ORAI2, OVCA2, PAICS, PAK2, PANK3, PARM1, PCDHGA1, PCDHGA10, PCDHGA11, PCDHGA12, PCDHGA2,
PCDHGA3, PCDHGA4, PCDHGA5, PCDHGA6, PCDHGA7, PCDHGA8, PCDHGA9, PCDHGB1, PCDHGB2, PCDHGB3, PCDHGB4, PCDHGB5, PCDHGB6, PCDHGB7, PCDHGC3, PCDHGC4, PCDHGC5, PCMT1, PDE4D, PDLIM5, PDP1, PDZD8, PELI3, PFDN1, PGAP1,
PHACTR2, PHF19, PHF21A, PHLPP2, PHYHIP, PIAS1, PIGA, PIKFYVE, PIP4K2B, PKP4, PLAGL1, PLEKHA1, PLP2, PLPPR2, PLXNA2, PNISR, PODXL, POFUT1, POLK, POLR2F, POMT2, POP1, POPDC2, PPFIBP1, PPIA,
PPM1F, PPP1R16A, PPP2R1A, PPP4R3B, PREPL, PREX2, PRKCA, PRKCI, PRMT2IP, PRSS23, PTAR1, PTBP3, PTCD1, PTCH1, PTP4A1, PURB, PYGB, QKI, R3HDM1, RAB13, RAB2B, RAB39A, RAB3B, RAC1, RACK1,
RBBP9, RBM33, RBM47, RBM8A, REL, RETREG3, REXO1, RGMB, RHBDD2, RHOJ, RHOU, RIMS3, RMI2, RNF111, RNF115, RNF144A, RNF217, RNF34, ROCK2, RPL18, RPL37A, RPL7L1, RPS23, RPS3, RPS6KA3,
RSKR, RTL8B, SAMD4A, SAMD8, SAMHD1, SAR1B, SARM1, SBNO1, SCAF1, SCAP, SCD5, SCHIP1, SDC4, SDE2, SEC11A, SELENOI, SELENOT, SEPTIN11, SEPTIN6, SERF2, SERPINB2, SERPINH1, SERTAD3, SESN2, SETD7,
SH3PXD2A, SHANK2, SHMT2, SKIL, SLC16A14, SLC25A1, SLC25A11, SLC25A36, SLC25A37, SLC29A1, SLC2A1, SLC2A10, SLC31A1, SLC39A1, SLC41A1, SLC46A1, SLC48A1, SLC52A2, SLC67A2, SLC68A1, SLC71A2, SLC7A2, SLC7A6, SLC9A1, SMAP2,
SMARCC2, SMG5, SMG7, SMIM13, SMU1, SMURF2, SNAPC3, SNPH, SNTB2, SNU13, SNW1, SNX13, SNX33, SNX8, SOAT1, SOS1, SP1, SPEN, SPPL3, SPRED1, SPRED2, SPRED3, SPRYD3, SPTBN1, SREK1IP1,
SRFBP1, SRRM2, SSU72, STAG2, STARD13, STARD4, STK17B, STX6, STXBP4, SUMF2, SUMO3, SURF6, SYAP1, SYF2, SYNCRIP, SYNJ2BP, SZRD1, TAF13, TAGLN2, TBC1D14, TBC1D20, TBC1D22A, TBC1D5, TCAP, TCEANC2,
TCOF1, TECPR2, TEDC2, TES, TFAP2A, TGOLN2, THBS1, TIMP3, TMED10, TMED8, TMEM120B, TMEM170B, TMEM179B, TMEM192, TMEM59L, TMEM64, TMT1A, TMX4, TNFAIP1, TNFRSF10D, TNS1, TNS3, TOLLIP, TP53INP2, TP53RK,
TRAPPC10, TRIM14, TRIM22, TRIM28, TRIM41, TSC1, TSLIG1, TTC3, TUBG2, U2AF1, UBAP2, UBE2G1, UBXN2A, ULK1, USP10, USP12, USP36, USP46, VANGL1, VAPB, VEZF1, VGLL3, VKORC1L1, VPS13B, VPS41,
VTI1B, WBP11, WDR43, WDR5, WDR6, WNK2, XIAP, YLPM1, YOD1, YPEL1, ZBTB4, ZBTB40, ZBTB7B, ZC3H4, ZC3HAV1, ZDBF2, ZDHHC3, ZFHX2, ZFHX3, ZHX3, ZIC2, ZMIZ1, ZMYM3, ZMYM6, ZNF142,
ZNF275, ZNF33A, ZNF37A, ZNF417, ZNF444, ZNF451, ZNF496, ZNF512B, ZNF562, ZNF621, ZNF623, ZNF625, ZNF652, ZNF655, ZNF664, ZNF770, ZNF778, ZNF805, ZRANB1
